Combined oxidative phosphorylation defect type 9
Homo sapiens, Orphanet rare diseases and associated genes

Combined oxidative phosphorylation defect type 9 is a rare mitochondrial disease due to a defect in mitochondrial protein synthesis characterized by initially normal growth and development followed by the infantile-onset of failure to thrive, psychomotor delay, poor feeding, dyspnea, severe hypertrophic cardiomyopathy and hepatomegaly. Laboratory studies report increased plasma lactate and alanine, abnormal liver enzymes and decreased activity of mitochondrial respiratory chain complexes I, III, IV, and V.

Identifier: ORPHA:319509
Parent terms: is a Mitochondrial disorder due to a defect in mitochondrial protein synthesis

Associated genes (1):
- MRPL3 (mitochondrial ribosomal protein L3): disease-causing germline mutation(s), PMID:21786366
